Organism: Mus musculus
Source: miEAA, miRTarBase mature

microRNAs (14):
mmu-miR-290a-3p mmu-miR-291a-3p mmu-miR-291b-3p mmu-miR-292a-3p mmu-miR-294-3p mmu-miR-295-3p mmu-miR-302a-3p mmu-miR-302b-3p mmu-miR-302d-3p mmu-miR-3072-3p mmu-miR-467a-5p mmu-miR-467b-5p mmu-miR-467c-5p mmu-miR-467d-5p

microRNA set: Myl6b
